Organism: Homo sapiens
Source: Harmonizome dataset Pathway Commons Protein-Protein Interactions
Set type: interacting protein
Association: protein-protein associations from low-throughput or high-throughput protein-protein interaction data
Measurement: association by data aggregation

Genes (2):
APP, UBC

Gene list: GIMAP4
GTPase, IMAP family member 4. This gene encodes a protein belonging to the GTP-binding superfamily and to the immuno-associated nucleotide (IAN) subfamily of nucleotide-binding proteins. The encoded protein of this gene may be negatively regulated by T-cell acute lymphocytic leukemia 1 (TAL1). In humans, the IAN subfamily genes are located in a cluster at 7q36.1. [provided by RefSeq, Jul 2008] (NCBI Entrez Gene Database, 55303)
Link: http://www.ncbi.nlm.nih.gov/gene/55303
